microRNA set: C14orf178
Species: Homo sapiens
Database: miEAA, miRTarBase mature

microRNAs (2):
hsa-miR-335-5p hsa-miR-124-3p
